Organism: Homo sapiens
Source: Harmonizome dataset DisGeNET Gene-Disease Associations
Set type: disease
Association: gene-disease associations curated from genetic association studies
Measurement: genetic association by data aggregation from genome-wide association and other genetic association studies

Genes (16):
RUNX1, ACTB, MYH11, TLX2, TTC7A, OCLN, SOX10, CLDN4, ACTG2, PAEP, APOB, RAD21, CREB1, GFAP, RET, CLMP

Gene set: Chronic Intestinal Pseudo-Obstruction
Link: https://www.disgenet.org/browser/0/1/0/C0238062
